15721472-ER-positive-60genes
Homo sapiens, Enrichr library GeneSigDB

Study: PMID:15721472
Set type: gene signatures transcribed from tables of published papers
Resource: https://pubmed.ncbi.nlm.nih.gov/22110038/

Genes (50):
ABLIM1, AC024270.1, ACACB, AP2A2, ARHGDIB, ATAD2, C3, CAPN2, CBX3, CCNE2, CD44, CENPU, CLN8, CNKSR1, DUSP4, EEF1A2, EIF4EBP3, ETV2, FEN1, FKBP2, GFOD2, GOLM1, GTSE1, H4C8, IL18,
KPNA2, MAP4, METTL25B, MMP23A, MYRF, NCAPG2, NEFL, NEURL1, OR12D2, ORC3, PGAP6, PHF11, PLK1, POLQ, PPP1CC, PSMC2, SLC35A1, SMC4, SUPT16H, TACC2, TNFSF13, UCKL1, YIF1A, ZCCHC8, ZFP36L2
